microRNA set: regulation of cell projection assembly (GO:0060491)
Species: Homo sapiens
Database: miEAA, GO Annotations indirect mature

microRNAs (5):
- hsa-miR-148b-3p
- hsa-miR-192-5p
- hsa-miR-215-5p
- hsa-miR-335-5p
- hsa-miR-9-5p
